Set: protein localization to chromosome
Species: Homo sapiens
Database: Harmonizome dataset GO Biological Process Annotations 2025
Description: Any process in which a protein is transported to, or maintained at, a specific location on a chromosome. (Gene Ontology, GO_0034502)
Link: http://amigo.geneontology.org/amigo/term/GO:0034502
Set type: biological process
Association: gene-biological process associations from curated gene annotations
Measurement: association by literature curation

Genes (50):
- ACD (ACD shelterin complex subunit and telomerase recruitment factor)
- BRD3 (bromodomain containing 3)
- CHMP7 (charged multivesicular body protein 7)
- CTCF (CCCTC-binding factor)
- POLR1A (RNA polymerase I subunit A)
- FAM47E-STBD1 (FAM47E-STBD1 readthrough)
- CENPA (centromere protein A)
- LEF1 (lymphoid enhancer binding factor 1)
- RHNO1 (RAD9-HUS1-RAD1 interacting nuclear orphan 1)
- MCM8 (minichromosome maintenance 8 homologous recombination repair factor)
- TINF2 (TERF1 interacting nuclear factor 2)
- IFFO1 (intermediate filament family orphan 1)
- RAD17 (RAD17 checkpoint clamp loader component)
- TERF2IP (TERF2 interacting protein)
- RB1 (RB transcriptional corepressor 1)
- SLF2 (SMC5/6 complex localization factor 2)
- PARP1 (poly(ADP-ribose) polymerase 1)
- BRD2 (bromodomain containing 2)
- BOD1 (biorientation of chromosomes in cell division 1)
- XRCC5 (X-ray repair cross complementing 5)
- HTATSF1 (HIV-1 Tat specific factor 1)
- SPNS1 (SPNS lysolipid transporter 1, lysophospholipid)
- POLR1B (RNA polymerase I subunit B)
- ZMYND8 (zinc finger MYND-type containing 8)
- PARP3 (poly(ADP-ribose) polymerase family member 3)
- ESR1 (estrogen receptor 1)
- H2AX (H2A.X variant histone)
- MMS22L (MMS22 like, DNA repair protein)
- MDC1 (mediator of DNA damage checkpoint 1)
- TNKS (tankyrase)
- SERPINA2 (serpin family A member 2 (gene/pseudogene))
- RAD21 (RAD21 cohesin complex component)
- LEMD2 (LEM domain nuclear envelope protein 2)
- APLF (aprataxin and PNKP like factor)
- MRNIP (MRN complex interacting protein)
- PINX1 (PIN2 (TERF1) interacting telomerase inhibitor 1)
- SIRT6 (sirtuin 6)
- WAPL (WAPL cohesin release factor)
- XRCC4 (X-ray repair cross complementing 4)
- TOPBP1 (DNA topoisomerase II binding protein 1)
- HASPIN (histone H3 associated protein kinase)
- MCM9 (minichromosome maintenance 9 homologous recombination repair factor)
- PLK1 (polo like kinase 1)
- TERF2 (telomeric repeat binding factor 2)
- TNKS2 (tankyrase 2)
- TONSL (tonsoku like, DNA repair protein)
- ATRX (ATRX chromatin remodeler)
- SLF1 (SMC5/6 complex localization factor 1)
- TP53BP1 (tumor protein p53 binding protein 1)
- ARTN (artemin)
